DNA damage checkpoint signaling
Candidozyma auris, Gene Ontology annotations

A signal transduction process that contributes to a DNA damage checkpoint.

Identifier: GO:0000077
Synonyms: DNA damage checkpoint; signal transduction involved in DNA damage checkpoint
Parent terms: is a DNA integrity checkpoint signaling; is a signal transduction in response to DNA damage
Child terms with annotated genes: mitotic DNA damage checkpoint signaling (13)
Aspect: biological process
Evidence codes: IEA electronic annotation

Genes annotated directly (3):
- B9J08_000412: acts upstream of or within, IEA
- CJI97_003175: acts upstream of or within, IEA
- CJI97_000412: acts upstream of or within, IEA

Further genes annotated to more specific terms (13):
B9J08_001075, B9J08_002322, B9J08_002497, B9J08_003589, B9J08_004166, B9J08_004262, B9J08_004596, B9J08_005013, B9J08_005144, B9J08_005411, B9J08_005412, MEC1, MEC3
